Gene list: TG(18:3(9Z,12Z,15Z)/22:1(13Z)/22:5(7Z,10Z,13Z,16Z,19Z))
Species: Homo sapiens
Database: Harmonizome dataset HMDB Metabolites of Enzymes
Link: http://www.hmdb.ca/metabolites/HMDB55243
Set type: metabolite
Association: protein-metabolite associations by manual literature curation
Measurement: association by literature curation

Genes (34):
APOA1, APOA4, APOA5, APOB, APOC3, APOE, CD36, CEL, CES1, CETP, CPT1A, CPT1B, CPT2, DGAT1, DGAT2, LIPA, LIPC, LIPE, LIPF, LIPG, LPL, MGLL, MOGAT1, MOGAT2, MOGAT3,
MTTP, P4HB, PLB1, PNLIP, PNLIPRP1, PNLIPRP2, PNPLA3, PNPLA4, SLC27A1
